# spermatogenic failure 68

Organism: Rattus norvegicus
Source: Alliance of Genome Resources disease annotations
Evidence codes: IEA electronic annotation

A spermatogenic failure characterized by partial globozoospermia that has material basis in homozygous mutation in the C2CD6 gene on chromosome 2q33.1.

Associated genes (1):
- Catspert (catsper channel auxiliary subunit tau): implicated via orthology, IEA based on CATSPERT (Hsa)

Identifier: DOID:0070567
Synonyms: SPGF68
Parent terms: is a autosomal recessive disease; is a spermatogenic failure
